Therapeutic Target Database, clinical trial target

Drugs by highest clinical status
Phase 1: GRN-300
Investigative: HG-9-91-01 (inhibitor)

Function: Phosphorylates 'Ser-794' of IRS1 in insulin-stimulated adipocytes, potentially modulating the efficiency of insulin signal transduction. Inhibits CREB activity by phosphorylating and repressing TORCs, the CREB-specific coactivators.
EC number: EC 2.7.11.1
Synonyms: Serine/threonine-protein kinase SNF1-like kinase 2; Serine/threonine-protein kinase SIK2; SNF1LK2; SIK-2; Qin-induced kinase; QIK; KIAA0781
Gene: SIK2
Target: Salt-inducible kinase 2 (SIK2)
